Organism: Mus musculus
Source: singleCellBase
Tissue: Muscle

Markers, PMID 32248062 (3):
- Cxcl3 (C-X-C motif chemokine ligand 3)
- S100a8 (S100 calcium binding protein A8 (calgranulin A))
- S100a9 (S100 calcium binding protein A9 (calgranulin B))

Cell type: Neutrophils, Muscle
Papers: Temporal Dynamics and Heterogeneity of Cell Populations during Skeletal Muscle Regeneration
